# mitochondrial calcium ion homeostasis (GO:0051560)

Organism: Mus musculus
Source: miEAA, GO Annotations indirect mature

microRNAs (26):
mmu-miR-10a-5p, mmu-miR-10b-5p, mmu-miR-1192, mmu-miR-1195, mmu-miR-1199-5p, mmu-miR-190a-5p, mmu-miR-297a-5p, mmu-miR-3078-5p, mmu-miR-3089-5p, mmu-miR-3097-5p, mmu-miR-30e-5p, mmu-miR-339-5p, mmu-miR-425-5p, mmu-miR-466d-5p, mmu-miR-466i-5p, mmu-miR-466k, mmu-miR-466l-5p, mmu-miR-495-3p, mmu-miR-509-5p, mmu-miR-511-5p, mmu-miR-5113, mmu-miR-532-5p, mmu-miR-665-3p, mmu-miR-706, mmu-miR-742-3p,
mmu-miR-804
